Organism: Mus musculus
Source: miEAA, NPInter mature

microRNAs (2):
- mmu-miR-546
- mmu-miR-670-3p

microRNA set: Daam1
